# PMC5040452 F13

Organism: Homo sapiens
Source: Enrichr library PFOCR Pathways 2023
Set type: genes read from a pathway figure of a published paper
Resource: https://pfocr.wikipathways.org/

Genes (10):
CSF2, CXCL2, TNF, CAR6, CA6, CXCL1, IFNG, TGFB1, CSF3, TH

Study: PMC5040452
